Organism: Sus scrofa
Source: Gene Ontology annotations
Aspect: biological process
Evidence codes: IEA electronic annotation

Genes annotated directly (1):
- NPPA (natriuretic peptide A): involved in, IEA

GO term: positive regulation of potassium ion export across plasma membrane
Any process that activates or increases the frequency, rate or extent of potassium ion export across the plasma membrane.
Identifier: GO:1903766
Synonyms: up regulation of potassium ion export across plasma membrane; up-regulation of potassium ion export across plasma membrane; upregulation of potassium ion export across plasma membrane
Parent terms: is a positive regulation of potassium ion transmembrane transport; is a regulation of potassium ion export across plasma membrane
Regulates: positively regulates potassium ion export across plasma membrane
